Organism: Homo sapiens
Source: DisGeNET, all sources
Class: Disease or Syndrome

Score 0.1 to 0.3 (1):
- SERPINE1 (serpin family E member 1)

Score below 0.1, mostly text-mined (5):
ACE, PLG, CRP, PLAT, TGFB1

Disease: PAI-1 4G/5G polymorphism
UMLS: C3160845
